GO term: glucan 1,4-alpha-glucosidase activity
Species: Sus scrofa
Database: Gene Ontology annotations
Description: Catalysis of the hydrolysis of terminal (1->4)-linked alpha-D-glucose residues successively from non-reducing ends of the chains with release of beta-D-glucose.
Identifier: GO:0004339
Synonyms: glucoamylase activity
Parent terms: is a alpha-glucosidase activity
Aspect: molecular function
Evidence codes: IEA electronic annotation

Genes annotated directly: enables, IEA (5):
- MGAM (maltase-glucoamylase)
- GAA (alpha glucosidase)
- MGAM2 (maltase-glucoamylase 2 (putative))
- GANC (glucosidase alpha, neutral C)
- GANAB (glucosidase II alpha subunit)
